Organism: Mus musculus
Source: PathWhiz, Enrichment Map gene sets
Note: members projected from human orthologs

Genes (26):
- Pdha1 (pyruvate dehydrogenase E1 alpha 1)
- Dlst (dihydrolipoamide S-succinyltransferase)
- Egln2 (egl-9 family hypoxia-inducible factor 2)
- Sdha (succinate dehydrogenase complex, subunit A, flavoprotein (Fp))
- Sdhc (succinate dehydrogenase complex, subunit C, integral membrane protein)
- Idh1 (isocitrate dehydrogenase 1 (NADP+), soluble)
- Suclg1 (succinate-CoA ligase, GDP-forming, alpha subunit)
- Sdhd (succinate dehydrogenase complex, subunit D, integral membrane protein)
- Idh3g (isocitrate dehydrogenase 3 (NAD+), gamma)
- Aco2 (aconitase 2, mitochondrial)
- Egln3 (egl-9 family hypoxia-inducible factor 3)
- Idh2 (isocitrate dehydrogenase 2 (NADP+), mitochondrial)
- Dld (dihydrolipoamide dehydrogenase)
- Dlat (dihydrolipoamide S-acetyltransferase)
- Dhtkd1 (dehydrogenase E1 and transketolase domain containing 1)
- Aco1 (aconitase 1)
- Suclg2 (succinate-Coenzyme A ligase, GDP-forming, beta subunit)
- Fh1 (fumarate hydratase 1)
- Cs (citrate synthase)
- Pcx (pyruvate carboxylase)
- Idh3a (isocitrate dehydrogenase 3 (NAD+) alpha)
- Mpc1 (mitochondrial pyruvate carrier 1)
- Slc25a10 (solute carrier family 25 (mitochondrial carrier, dicarboxylate transporter), member 10)
- Idh3b (isocitrate dehydrogenase 3 (NAD+) beta)
- Sdhb (succinate dehydrogenase complex, subunit B, iron sulfur (Ip))
- Pdhb (pyruvate dehydrogenase (lipoamide) beta)

Pathway: The Oncogenic Action of Fumarate
Identifier: PW002363
